Organism: Homo sapiens
Source: miEAA, miRPathDB GO Biological process mature

microRNAs (3):
- hsa-miR-223-3p
- hsa-miR-490-5p
- hsa-miR-9-5p

microRNA set: neuron cellular homeostasis
